Lnpep
Mus musculus, miEAA, miRTarBase mature

microRNAs (6):
mmu-miR-19b-3p, mmu-miR-26a-5p, mmu-miR-301b-3p, mmu-miR-324-3p, mmu-miR-340-5p, mmu-miR-362-5p
